Transcription factor: ZNF678 (zinc finger protein 678)
Species: Homo sapiens
Database: ChEA3 tissue library, prostate
Content: genes co-expressed with the factor in samples of this tissue

Co-expressed genes (300):
ZNF107, CCSAP, ALG10B, ZBTB41, THAP5, ANGEL2, ZNF714, ZNF148, RP11-313J2.1, ZNF100, ZNF254, PGGT1B, ZNF92, AHCTF1, ZNF138, ZNF595, UHMK1, GTPBP10, DCP2, MTX3, CFAP97, APPL1, HOOK1, CEP97, ELMOD2,
SLC25A40, PANK3, RPGRIP1L, CTDSPL2, ZNF736, SUV39H2, SLC30A9, GPATCH2, BLTP3B, ZBTB37, LARP4, FAM20B, ZGRF1, ZZZ3, MRPS14, SMCHD1, IFT88, ERI2, RO60, KCTD3, CDC73, DPH6, ZNF253, CUL5, EIF4B,
TBL1XR1, NLGN1, MTR, NUP133, SHLD2, ANKRD20A8P, ZNF93, NUCKS1, DNAJC22, VASH2, TMEM168, AP1AR, MRPL42, NUFIP2, GXYLT1, GSTCD, TTC21B, HEATR1, ETNK1, UCHL5, TMEM170B, DTWD2, CEP57L1, FAM111B, ZNF260,
LIN7C, NDUFA5, MFN1, USP37, ZDHHC20, SETD7, CEP70, ARID2, LCORL, ZFP62, PPP3CA, NEK2, UBE3A, SMAD5, CBX5, PUS7L, KRR1, MATR3, TMED8, HNRNPU, NVL, SP4, ZDHHC23, DHX36, SCAF11,
NTPCR, RTKN2, C2CD5, ZNF24, PRKAA1, ZNF708, HLTF, EXOC8, NUDT21, ZNF723, RPAP3, DCLRE1A, SAXO6, PYGO1, ZMYND11, DNAJB14, DCUN1D1, ZNF730, LIN54, ZNF480, TATDN3, SUDS3, CDK14, MIER3, ZNF676,
ZNF33B, ZFYVE16, NEK7, ZFP30, ZNF43, FAM185A, MOB4, ZNF717, RBAK, KIAA1143, TBCEL, EDEM3, DDX59, SDE2, HCFC2, PDHX, FIGNL1, TSNAX, TPR, KLHL28, MAGOHB, NDUFS1, IPO8, PURB, USP46,
EPHA3, YOD1, GCFC2, OSBPL8, NEMP1, ZNF680, ALG10, ARL5A, ZBTB10, TMEM33, SELENOI, ZNF681, TIPRL, ICE2, NCR3LG1, TRPM7, SPCS3, CNST, CAPN7, ACAP2, PTGR2, ZNF682, PDE12, DNAH14, AGGF1,
FAIM, PAXIP1, LRRC58, LIN9, USP13, KIF21A, SWT1, NUF2, PIK3C2A, AKAP11, EPM2AIP1, TRIM36, FANCF, ZSCAN23, SNX4, GTF2A1, SENP7, KLHL23, ALDH6A1, FANCD2, LBR, ZNF726, FBXO3, GUCY1A2, TADA1,
ZNF443, SEC23IP, AC004381.6, FBXO28, FIRRM, NEK4, CCDC186, CCNT1, ZNF510, CCDC138, PTCD2, DR1, ZNG1A, SSX2B, EXOC5, CPSF2, GLYATL1, ZNF800, ZNF724, XYLB, ZDHHC21, MBTD1, LYRM7, IREB2, ELAPOR2,
KNTC1, GEN1, MOB1B, RABEP1, TMPO, TMEM135, RALGPS2, FYTTD1, KBTBD7, MIA3, AKAP9, RBM12B, ARL6, USP15, ZNF729, KIAA1586, CENPU, ZNF492, EHF, ATL3, SSX2IP, RBBP4, NSUN3, RSBN1L, ZNF675,
FAR1, TCAIM, CNOT7, ZNF664, ZNF98, PHTF2, REST, SVIP, POLQ, AMD1, POGK, ZNF124, TOMM20, RMND5A, TRAPPC6B, SECISBP2L, SEPSECS, NSL1, TOMM70, TOP2B, C2orf69, DBT, RLIM, ARB2A, RPS6KA6,
ZNF441, PANK1, NXF2, AEBP2, RSRC1, FSAF1, RP11-241F15.3, DENND6A, RC3H1, ODR4, AVL9, ZNF214, B3GALNT2, CDC42BPA, KIF5B, ZNF121, NAP1L1, ZNF41, BBS10, QSER1, ATE1, PTER, MKLN1, WDR72, UBXN2B
